positive regulation of T cell activation
Homo sapiens, miEAA, miRPathDB GO Biological process mature

microRNAs (24):
hsa-let-7g-3p, hsa-miR-125a-5p, hsa-miR-126-3p, hsa-miR-133b, hsa-miR-146a-5p, hsa-miR-146b-5p, hsa-miR-155-5p, hsa-miR-200a-3p, hsa-miR-200b-3p, hsa-miR-200c-3p, hsa-miR-21-5p, hsa-miR-214-3p, hsa-miR-22-3p, hsa-miR-3191-5p, hsa-miR-34a-5p, hsa-miR-34b-5p, hsa-miR-422a, hsa-miR-429, hsa-miR-4670-5p, hsa-miR-503-3p, hsa-miR-618, hsa-miR-625-3p, hsa-miR-9-5p, hsa-miR-92a-2-5p
